Gene set: sucla2
Species: Homo sapiens
Database: Harmonizome dataset GeneRIF Biological Term Annotations
Description: succinate-CoA ligase, ADP-forming, beta subunit. Succinyl-CoA synthetase (SCS) is a mitochondrial matrix enzyme that acts as a heterodimer, being composed of an invariant alpha subunit and a substrate-specific beta subunit. The protein encoded by this gene is an ATP-specific SCS beta subunit that dimerizes with the SCS alpha subunit to form SCS-A, an essential component of the tricarboxylic acid cycle. SCS-A hydrolyzes ATP to convert succinate to succinyl-CoA. Defects in this gene are a cause of myopathic mitochondrial DNA depletion syndrome. A pseudogene of this gene has been found on chromosome 6. [provided by RefSeq, Jul 2008] (NCBI Entrez Gene Database, 8803)
Set type: biological term
Association: gene-biological term associations from literature-supported statements describing functions of genes
Measurement: association by literature curation

Genes (3):
- ALAS2 (5'-aminolevulinate synthase 2)
- SUCLA2 (succinate-CoA ligase ADP-forming subunit beta)
- SUCLG1 (succinate-CoA ligase GDP/ADP-forming subunit alpha)
